Organism: Homo sapiens
Source: Gene Ontology annotations
Aspect: biological process
Evidence codes: IEA electronic annotation; IMP mutant phenotype

Genes annotated directly (1):
- ACKR3 (atypical chemokine receptor 3): involved in, IMP PMID:31211835; IEA

Further genes annotated to more specific terms (2):
- TFAP2A (transcription factor AP-2 alpha)
- PHOX2A (paired like homeobox 2A)

GO term: oculomotor nerve development
The process whose specific outcome is the progression of the oculomotor nerve over time, from its formation to the mature structure. This motor nerve innervates all extraocular muscles except the superior oblique and the lateral rectus muscles. The superior division supplies the levator palpebrae superioris and superior rectus muscles. The inferior division supplies the medial rectus, inferior rectus and inferior oblique muscles. This nerve also innervates the striated muscles of the eyelid. Pupillary constriction and lens movement are mediated by this nerve for near vision. In the orbit the inferior division sends branches that enter the ciliary ganglion where they form functional contacts (synapses) with the ganglion cells. The ganglion cells send nerve fibers into the back of the eye where they travel to ultimately innervate the ciliary muscle and the constrictor pupillae muscle.
Identifier: GO:0021557
Synonyms: cranial nerve 3 development; cranial nerve III development
Parent terms: is a cranial nerve development; part of preganglionic parasympathetic fiber development
Child terms with annotated genes: oculomotor nerve morphogenesis (2)
